fumaric acid
Homo sapiens, Harmonizome dataset CTD Gene-Chemical Interactions

A butenedioic acid in which the C=C double bond has E geometry. It is an intermediate metabolite in the citric acid cycle. (Chemical Entities of Biological Interest Ontology, CHEBI_18012)

Link: http://ctdbase.org/detail.go?type=chem&acc=C032005
Set type: chemical
Association: gene-chemical associations by manual literature curation
Measurement: association by literature curation

Genes (7):
CCL11 NFKBIA RELA VCAM1 TNF ICAM1 CCR3
